Compound: LOSARTAN POTASSIUM
Species: Homo sapiens
Database: DSigDB
Evidence: approved drug, PubChem bioassay activity

Targets (2):
- CHRM1 (cholinergic receptor muscarinic 1)
- CHRM5 (cholinergic receptor muscarinic 5)
